# MAPK13 (mitogen-activated protein kinase 13)

Organism: Homo sapiens
Source: KEA3, STRING.bind library
Content: physical partners from STRING

Interacting proteins (48):
PEA15 RAP1B HRAS SDK2 MAP2K1 MEF2D PPP2CB CDC42 LRRK1 RAC2 MAP2K6 MEF2B ITGB2 RRAS2 PPP2CA MAPKAPK2 A1BG-AS1 CDK13 MAPKAPK5 LRRK2 SPEG ARAF CDK12 TRIO PTPDC1
NRAS IGDCC4 DLG2 CDC14B MEF2A MAPKAPK3 PRTG BRAF MAP2K2 RAC1 DLG1 RAC3 CDKN3 KRAS DUSP23 LAMTOR3 MEF2C RAF1 MAP2K3 CDC14A MAP2K5 RAP1A OBSCN
